Human papillomavirus type 84 putative regulatory protein E2 (gene: E2)
Homo sapiens, Enrichr library Virus-Host PPI P-HIPSTer 2020

Set type: human proteins that interact, or are predicted to interact, with a virus or viral protein
Resource: http://phipster.org/

Genes (69):
- APP (amyloid beta precursor protein)
- ARHGEF11 (Rho guanine nucleotide exchange factor 11)
- ARHGEF4 (Rho guanine nucleotide exchange factor 4)
- ATM (ATM serine/threonine kinase)
- B2M (beta-2-microglobulin)
- BAG3 (BAG cochaperone 3)
- BOLL (boule RNA binding protein)
- BRCA1 (BRCA1 DNA repair associated)
- BRD4 (bromodomain containing 4)
- CD8A (CD8 subunit alpha)
- CDK2 (cyclin dependent kinase 2)
- CELF6 (CUGBP Elav-like family member 6)
- CSNK2A1 (casein kinase 2 alpha 1)
- CTNNB1 (catenin beta 1)
- DAAM1 (dishevelled associated activator of morphogenesis 1)
- DIAPH1 (diaphanous related formin 1)
- DIDO1 (death inducer-obliterator 1)
- DOT1L (DOT1 like histone lysine methyltransferase)
- EEF2 (eukaryotic translation elongation factor 2)
- EFTUD2 (elongation factor Tu GTP binding domain containing 2)
- EGFR (epidermal growth factor receptor)
- ELAVL1 (ELAV like RNA binding protein 1)
- ENAH (ENAH actin regulator)
- EP300 (EP300 lysine acetyltransferase)
- ESR1 (estrogen receptor 1)
- EVL (Enah/Vasp-like)
- EZR (ezrin)
- FASLG (Fas ligand)
- FMNL1 (formin like 1)
- FN1 (fibronectin 1)
- GRB2 (growth factor receptor bound protein 2)
- GSK3B (glycogen synthase kinase 3 beta)
- HNRNPA3 (heterogeneous nuclear ribonucleoprotein A3)
- HNRNPM (heterogeneous nuclear ribonucleoprotein M)
- HSP90AA1 (heat shock protein 90 alpha family class A member 1)
- HSPA5 (heat shock protein family A (Hsp70) member 5)
- LRRK2 (leucine rich repeat kinase 2)
- NDUFA9 (NADH:ubiquinone oxidoreductase subunit A9)
- NOL8 (nucleolar protein 8)
- NPM1 (nucleophosmin 1)
- PABPC1 (poly(A) binding protein cytoplasmic 1)
- PFAS (phosphoribosylformylglycinamidine synthase)
- PTBP1 (polypyrimidine tract binding protein 1)
- RBMXL3 (RBMX like 3)
- SFN (stratifin)
- SRC (SRC proto-oncogene, non-receptor tyrosine kinase)
- SREK1 (splicing regulatory glutamic acid and lysine rich protein 1)
- SRPK2 (SRSF protein kinase 2)
- SRSF1 (serine and arginine rich splicing factor 1)
- SRSF2 (serine and arginine rich splicing factor 2)
- SRSF9 (serine and arginine rich splicing factor 9)
- STAT1 (signal transducer and activator of transcription 1)
- STAT3 (signal transducer and activator of transcription 3)
- SUMO2 (small ubiquitin like modifier 2)
- SYVN1 (synoviolin 1)
- TP53 (tumor protein p53)
- TRIB3 (tribbles pseudokinase 3)
- TRIM28 (tripartite motif containing 28)
- U2AF2 (U2 small nuclear RNA auxiliary factor 2)
- UBD (ubiquitin like modifier D)
- VCAM1 (vascular cell adhesion molecule 1)
- WASF1 (WASP family member 1)
- YWHAB (tyrosine 3-monooxygenase/tryptophan 5-monooxygenase activation protein beta)
- YWHAE (tyrosine 3-monooxygenase/tryptophan 5-monooxygenase activation protein epsilon)
- YWHAG (tyrosine 3-monooxygenase/tryptophan 5-monooxygenase activation protein gamma)
- YWHAH (tyrosine 3-monooxygenase/tryptophan 5-monooxygenase activation protein eta)
- YWHAQ (tyrosine 3-monooxygenase/tryptophan 5-monooxygenase activation protein theta)
- YWHAZ (tyrosine 3-monooxygenase/tryptophan 5-monooxygenase activation protein zeta)
- YY1 (YY1 transcription factor)
